golgi stack
Homo sapiens, Harmonizome dataset COMPARTMENTS Text-mining Protein Localization Evidence Scores

The set of thin, flattened membrane-bounded compartments, called cisternae, that form the central portion of the Golgi complex. The stack usually comprises cis, medial, and trans cisternae; the cis- and trans-Golgi networks are not considered part of the stack. (Gene Ontology, GO_0005795)

Set type: cellular component
Association: protein-cellular component associations from automated text-mining of biomedical literature
Measurement: association by text-mining

Genes (207):
GORASP2, ACP3, TAMALIN, GOLPH3, TGOLN2, STX5, MGAT5, RAB1A, MAN2A1, GORASP1, GOSR2, RAB2A, FTL, FTH1, KDELR1, LMAN1, VCPIP1, GOLGA5, ARF1, GLG1, ENTPD5, RAB33B, CYTH1, RNF24, USO1,
ENTPD4, TRIP11, PLEKHA8, GOLIM4, DNAH8, NECAB3, CPTP, GALNT1, SCRG1, CHPF, GOLGA2, B4GALT6, TMEM115, GNL1, C6orf89, CDKN2A, NSF, MGAT4C, ENGASE, GOLGA3, PGRMC1, ATP2C1, RAB6A, M6PR, RAB41,
COG5, RAB3IL1, TFRC, B4GALNT1, RAB6C, COG7, MAN1B1, FXYD3, ALPG, ALPL, SAR1A, ALPP, RAB1B, RAB30, SAR1B, GGA1, ST6GALNAC2, GOSR1, CTSD, NAGPA, ALB, SCAMP1, SRRM2, ZNF787, RAB36,
ACP2, USP9X, ATL3, TF, TRAPPC8, LAMP1, G6PC1, RGS19, GALNT3, CSN1S1, FIZ1, EN2, ARF3, SEC24B, CSH1, SCAMP5, YKT6, COPA, PLK3, ZW10, SLC30A7, CSH2, TMF1, PRL, GOLGB1,
FURIN, GGA2, BLZF1, PI4KA, GRIP1, GOLGA4, NPPA, DNAJC14, NT5E, RAB43, TXLNG, CLIP3, GOLM1, STX16, XYLT2, RAP2B, RAB33A, SEC13, LNPEP, TMED2, RAB15, RAB4B, NAPA, YIPF5, EEA1,
RNF6, GKN1, SLC20A1, XYLT1, ST6GAL1, ANK1, COPG1, MGAT1, ATP12A, ATP4A, MNS1, WIPI2, OPTN, COPE, NBEA, BRS3, CALR, SLC9A7, UGP2, CDK1, POMC, OTP, SEC16A, SULT4A1, PCYT2,
MOGS, DCTN1, CREB3, TYR, RAB5C, AP2S1, PIGY, PRNP, MUC7, ST6GALNAC1, ARHGEF6, AP1S1, ARFGAP3, B3GALT4, LGALS13, MAP2K1, SCAMP2, VCP, INS, SCYL1, PI4KB, AGPS, LXN, NLN, PLBD2,
AVP, ACBD3, PLK1, UGCG, STAB1, ARFGAP2, STX6, SLC35A1, ETF1, GLTP, ADRA2C, FTCD, CREB3L4, KCNA6, LMAN2, BOLL, MAL2, SDC2, PLA2G1B, RBBP9, MGAM, RAB34, BET1, TMED10, TSPO,
COPB1, TG, MAN1A1, FKRP, STX18, MAP3K12, RAB18
